# T cell mediated cytotoxicity

Organism: Homo sapiens
Source: Gene Ontology annotations
Aspect: biological process
Evidence codes: IBA biological aspect of ancestor; IDA direct assay; IEA electronic annotation; ISS sequence or structural similarity

The directed killing of a target cell by a T cell through the release of granules containing cytotoxic mediators or through the engagement of death receptors.

Genes annotated directly (6):
- CTSC (cathepsin C): involved in, IEA
- CTSH (cathepsin H): involved in, ISS; IEA
- EMP2 (epithelial membrane protein 2): involved in, ISS; IEA
- HLA-A (major histocompatibility complex, class I, A): involved in, IDA PMID:7504010
- MICA (MHC class I polypeptide-related sequence A): involved in, IDA PMID:10426993
- PRF1 (perforin 1): involved in, ISS; IBA

Shown not to apply (2):
- CRTAM (cytotoxic and regulatory T cell molecule): involved in, IDA PMID:15811952
- CADM1 (cell adhesion molecule 1): involved in, IDA PMID:15811952

Further genes annotated to more specific terms (6):
TRB, SNAP23, TRA, STX11, VAMP8, STXBP2

Identifier: GO:0001913
Synonyms: T cell mediated apoptosis; T cell mediated cell death; T cell mediated cell killing; T lymphocyte mediated cytotoxicity; T-cell mediated apoptosis; T-cell mediated cell death
Parent terms: is a leukocyte mediated cytotoxicity; is a T cell mediated immunity
Child terms with annotated genes: T cell mediated cytotoxicity directed against tumor cell target (3); cytotoxic T cell degranulation (4)
